Organism: Homo sapiens
Source: miEAA, GO Annotations indirect mature

microRNAs (155):
hsa-miR-5698, hsa-miR-1285-3p, hsa-miR-362-3p, hsa-miR-7158-5p, hsa-miR-6792-3p, hsa-miR-612, hsa-miR-6827-3p, hsa-miR-192-5p, hsa-miR-5693, hsa-miR-330-3p, hsa-miR-3675-5p, hsa-miR-1273h-3p, hsa-miR-29a-5p, hsa-miR-3135b, hsa-miR-193b-3p, hsa-miR-4430, hsa-miR-939-3p, hsa-miR-488-3p, hsa-miR-4665-5p, hsa-miR-215-5p, hsa-miR-3689d, hsa-miR-504-3p, hsa-miR-4771, hsa-miR-4701-5p, hsa-miR-4525,
hsa-miR-625-5p, hsa-miR-4673, hsa-miR-7160-5p, hsa-miR-6842-5p, hsa-miR-7111-5p, hsa-miR-940, hsa-miR-329-3p, hsa-miR-20a-3p, hsa-miR-485-5p, hsa-miR-660-3p, hsa-miR-661, hsa-miR-3689e, hsa-miR-6825-5p, hsa-miR-132-3p, hsa-miR-652-3p, hsa-miR-6879-3p, hsa-miR-4524b-3p, hsa-miR-7158-3p, hsa-miR-6821-3p, hsa-miR-3192-3p, hsa-miR-1247-3p, hsa-miR-4722-5p, hsa-miR-3652, hsa-miR-6790-3p, hsa-miR-6501-3p,
hsa-miR-1909-3p, hsa-miR-4680-5p, hsa-miR-4668-5p, hsa-miR-181a-5p, hsa-miR-4691-5p, hsa-miR-3663-5p, hsa-miR-3689a-5p, hsa-miR-3166, hsa-miR-6893-5p, hsa-miR-216b-5p, hsa-miR-6849-3p, hsa-miR-6751-5p, hsa-miR-6515-5p, hsa-miR-1324, hsa-miR-193b-5p, hsa-miR-6870-3p, hsa-miR-4781-3p, hsa-miR-6860, hsa-miR-6752-5p, hsa-miR-3148, hsa-miR-2115-3p, hsa-miR-4793-5p, hsa-miR-615-3p, hsa-miR-4762-3p, hsa-miR-3689b-5p,
hsa-miR-6836-5p, hsa-miR-3123, hsa-miR-205-3p, hsa-miR-3187-3p, hsa-miR-1827, hsa-miR-10b-3p, hsa-miR-6134, hsa-miR-6890-5p, hsa-miR-411-5p, hsa-miR-766-5p, hsa-miR-6808-5p, hsa-miR-5680, hsa-miR-4645-5p, hsa-miR-6131, hsa-miR-5010-5p, hsa-miR-4724-5p, hsa-miR-128-3p, hsa-miR-607, hsa-miR-6799-5p, hsa-miR-3605-5p, hsa-miR-4649-3p, hsa-miR-1-3p, hsa-miR-4478, hsa-miR-433-3p, hsa-miR-92a-3p,
hsa-miR-143-5p, hsa-miR-3671, hsa-miR-6855-5p, hsa-miR-500b-3p, hsa-miR-6132, hsa-miR-665, hsa-miR-3170, hsa-miR-6851-5p, hsa-miR-203b-3p, hsa-miR-24-3p, hsa-miR-100-5p, hsa-miR-6511a-5p, hsa-miR-7110-5p, hsa-miR-4716-5p, hsa-miR-4311, hsa-miR-6880-5p, hsa-miR-4514, hsa-miR-3612, hsa-miR-4635, hsa-miR-766-3p, hsa-miR-4762-5p, hsa-miR-378a-5p, hsa-miR-6870-5p, hsa-miR-340-3p, hsa-miR-190a-5p,
hsa-miR-6884-5p, hsa-miR-588, hsa-miR-5189-5p, hsa-miR-6722-3p, hsa-miR-190b-5p, hsa-miR-4755-3p, hsa-miR-5196-3p, hsa-miR-3689f, hsa-miR-4443, hsa-miR-196a-3p, hsa-miR-1910-3p, hsa-miR-1205, hsa-miR-6835-5p, hsa-miR-122-5p, hsa-miR-3187-5p, hsa-miR-3920, hsa-miR-548s, hsa-miR-197-3p, hsa-miR-650, hsa-miR-2392, hsa-miR-5193, hsa-miR-4723-5p, hsa-miR-4692, hsa-miR-3929, hsa-miR-1275,
hsa-miR-4435, hsa-miR-6894-5p, hsa-miR-6803-5p, hsa-miR-4284, hsa-miR-335-5p

microRNA set: 3-hydroxyacyl-CoA dehydratase activity (GO:0018812)
